Organism: Homo sapiens
Source: Enrichr library Rare Diseases AutoRIF Gene Lists
Set type: genes associated with a disease
Resource: https://amp.pharm.mssm.edu/geneshot/

Genes (29):
- BCR (BCR activator of RhoGEF and GTPase)
- C2 (complement C2)
- C3 (complement C3)
- CAPS (calcyphosine)
- CAPS2 (calcyphosine 2)
- CD19 (CD19 molecule)
- CD1A (CD1a molecule)
- CD34 (CD34 molecule)
- CD4 (CD4 molecule)
- CD5 (CD5 molecule)
- CD68 (CD68 molecule)
- CIC (capicua transcriptional repressor)
- CRP (C-reactive protein)
- EED (embryonic ectoderm development)
- FOXP3 (forkhead box P3)
- HP (haptoglobin)
- IRF1 (interferon regulatory factor 1)
- ITCH (itchy E3 ubiquitin protein ligase)
- LAT (linker for activation of T cells)
- LEPR (leptin receptor)
- MAL (mal, T cell differentiation protein (MAL blood group))
- MAZ (MYC associated zinc finger protein)
- MOK (MOK protein kinase)
- MPO (myeloperoxidase)
- MSN (moesin)
- NLRP3 (NLR family pyrin domain containing 3)
- NMS (neuromedin S)
- POLE (DNA polymerase epsilon, catalytic subunit)
- POMC (proopiomelanocortin)

Set: Erythema elevatum diutinum
